GeneRIF Biological Term Annotations
Organism: Homo sapiens
Source: Harmonizome
Statements describing functions of genes distilled from biomedical publications

## pi3caakt
Genes: AKT1, PIK3CA

## groes
Genes: APP, DHFR

## incisional
Genes: ITGB1, ITGB3, ITGB4, MTOR

## ruthenium
Genes: ALB, MIR375, TRPV1

## mir3615p
Genes: BCL2L1, MIR361, STAT6

## pi3kakt3
Genes: AKT3, IL13, MMP13, PIK3CA, PRKCD

## mir520erab11a
Genes: MIR141, MIR520E, RAB11A, YWHAG

## posit
Genes: POU5F1, PTGER3, TRIM28

## pixt1
Genes: HOXA7, PITX1, PRRX1

## p21cycd1
Genes: CCND1, CDKN1A, DYRK1A

## mir1395p
Genes: MIR139, NOTCH1

## ankyloglossia
Short or anteriorly attached lingual frenulum, associated with limited mobility of the tongue. (Human Phenotype Ontology, HP_0010296)
Genes: LGR5, TBX22

## atxn8
Genes: ATXN8, ATXN8OS

## gluts
Genes: SLC2A1, SLC2A3, SLC2A7

## hct15
Genes: AR, LRP1, PRKCA, TLR4, TLR5

## mirp272
Genes: KCNE1, KCNE3, KCNQ1

## gastroschisis
OMIM mapping confirmed by DO. [SN]. (Human Disease Ontology, DOID_11044)
Genes: AEBP1, CYP1A1, CYP1A2, NAT2

## s338
Genes: CAMK2G, RAF1

## continua
Genes: MT-CO1, MT-ND3

## telecanthus
Distance between the inner canthi more than two standard deviations above the mean (objective); or, apparently increased distance between the inner canthi. (Human Phenotype Ontology, HP_0000506)
Genes: CCNQ, FOXL2

## selvagem
Genes: DSG1, DSG3

## josephin
Genes: ATXN3, HAP1, JOSD1

## nta
Genes: EIF3B, EIF3J

## extrathymic
Genes: AIRE, CD1D

## pseudodrusen
Genes: ARMS2, CFH

## pik3caakt1
Genes: AKT1, PIK3CA

## azotemia
An increased concentration of nitrogen compounds in the blood. (Human Phenotype Ontology, HP_0002157)
Genes: LCN2, SPP1

## p75icd
Genes: NGFR, NTRK1

## pstat6
Genes: BCL6, CCL11, IL9, STAT6

## visceromegaly
Abnormal increased size of the viscera of the abdomen. (Human Phenotype Ontology, HP_0003271)
Genes: GH1, IGF1, JAK2

